GO term: estradiol 17-beta-dehydrogenase [NAD(P)+] activity
Species: Gallus gallus
Database: Gene Ontology annotations
Description: Catalysis of the reaction: estradiol-17-beta + NAD(P)+ = estrone + NAD(P)H + H+. The activity can use NAD+ or NADP+ as the acceptor.
Identifier: GO:0004303
Parent terms: is a steroid dehydrogenase activity, acting on the CH-OH group of donors, NAD or NADP as acceptor
Aspect: molecular function
Evidence codes: IBA biological aspect of ancestor; IEA electronic annotation; ISS sequence or structural similarity

Genes annotated directly (4):
- HSD17B7 (hydroxysteroid 17-beta dehydrogenase 7): enables, IEA; IBA
- HSD17B10 (hydroxysteroid (17-beta) dehydrogenase 10): enables, IEA; IBA
- HSD17B2 (hydroxysteroid 17-beta dehydrogenase 2): enables, IBA; IEA
- DHRS11 (dehydrogenase/reductase 11): enables, IEA; ISS

Genes annotated directly: enables, IEA (6):
- LOC121106941 (estradiol 17-beta-dehydrogenase 8-like)
- HSD17B13 (hydroxysteroid 17-beta dehydrogenase 13)
- HSD17B1 (hydroxysteroid 17-beta dehydrogenase 1)
- RDH8L2 (retinol dehydrogenase 8 like 2)
- HSD17B12 (hydroxysteroid (17-beta) dehydrogenase 12)
- HSD17B11 (hydroxysteroid 17-beta dehydrogenase 11)
